Organism: Mus musculus
Source: MSigDB 2026.2.Mm, GO biological process

Members (8):
- Blm (Bloom syndrome, RecQ like helicase)
- Eme1 (essential meiotic structure-specific endonuclease 1)
- Gen1 (GEN1, Holliday junction 5' flap endonuclease)
- Mus81 (MUS81 structure-specific endonuclease subunit)
- Rmi1 (RecQ mediated genome instability 1)
- Rmi2 (RecQ mediated genome instability 2)
- Top3a (topoisomerase (DNA) III alpha)
- Xrcc3 (X-ray repair complementing 3)

Gene list: GOBP_RESOLUTION_OF_DNA_RECOMBINATION_INTERMEDIATES
resolution of DNA recombination intermediates
Exact source: GO:0071139
